Organism: Drosophila melanogaster
Source: TFLink, small- and large-scale evidence

Targets (94):
- ACSL1
- APP-BP1 (beta-Amyloid precursor protein binding protein 1)
- Art3 (Arginine methyltransferase 3)
- Asator (asator)
- bark (bark beetle)
- bbx (bobby sox)
- Btk (Bruton tyrosine kinase)
- by (blistery)
- CG10660 (uncharacterized protein)
- CG10962 (uncharacterized protein)
- CG11309 (uncharacterized protein)
- CG11357 (uncharacterized protein)
- CG13016 (uncharacterized protein)
- CG13018 (uncharacterized protein)
- CG13933 (uncharacterized protein)
- CG14434 (uncharacterized protein)
- CG14688-RB
- CG2246 (uncharacterized protein)
- CG2608 (uncharacterized protein)
- CG2698 (uncharacterized protein)
- CG32243 (uncharacterized protein)
- CG33691-RB
- CG34316 (uncharacterized protein)
- CG3437 (uncharacterized protein)
- CG3552 (uncharacterized protein)
- CG3961 (uncharacterized protein)
- CG42550-RA
- CG42775-RA
- CG43736 (uncharacterized protein)
- CG5611 (uncharacterized protein)
- CG7632 (uncharacterized protein)
- CG8034 (uncharacterized protein)
- CG9147 (uncharacterized protein)
- CG9921 (uncharacterized protein)
- chas (chascon)
- CIA30 (Complex I intermediate-associated protein, 30 kDa)
- Dh31-R (Diuretic hormone 31 Receptor)
- Dh31-R-RA
- dnc (dunce)
- Dsp1 (Dorsal switch protein 1)
- edl (ETS-domain lacking)
- eIF2Bbeta (eukaryotic translation initiation factor 2B subunit beta)
- Eogt (EGF-domain O-GlcNAc transferase)
- Fbw5 (F-box and WD repeat domain containing 5)
- fs(1)h (female sterile (1) homeotic)
- Hem (HEM-protein)
- IleRS (Isoleucyl-tRNA synthetase)
- Irbp18 (Inverted repeat binding protein 18 kDa)
- jog-RB
- Kmn2 (kinetochore Mis12-Ndc80 network component 2)
- Lk6 (Lk6 kinase)
- M1BP (Motif 1 Binding Protein)
- mei-41 (meiotic 41)
- Mnt (Mnt)
- mRpL23 (mitochondrial ribosomal protein L23)
- mRpS10 (mitochondrial ribosomal protein S10)
- msi (musashi)
- msi-RB
- Mtl (Mig-2-like)
- mtSSB (mitochondrial single stranded DNA-binding protein)
- Patsas (patsas)
- ph-d (polyhomeotic distal)
- ph-d-RB
- ph-p (polyhomeotic proximal)
- phr6-4 ((6-4)-photolyase)
- Phyhd1 (Phytanoyl-CoA dioxygenase domain containing 1)
- pico (pico)
- PlexA (Plexin A)
- plexA-RB
- PolD2 (DNA polymerase delta subunit 2)
- PP2A-B'-RC
- PP2A-B'-RK
- prage (prage)
- pre-mod(mdg4)-AB (pre-mod(mdg4)-AB)
- pre-mod(mdg4)-AD (pre-mod(mdg4)-AD)
- pre-mod(mdg4)-AE (pre-mod(mdg4)-AE)
- pre-mod(mdg4)-C (pre-mod(mdg4)-C)
- pre-mod(mdg4)-E (pre-mod(mdg4)-E)
- pre-mod(mdg4)-U (pre-mod(mdg4)-U)
- pre-mod(mdg4)-V (pre-mod(mdg4)-V)
- pre-mod(mdg4)-W (pre-mod(mdg4)-W)
- pre-mod(mdg4)-X (pre-mod(mdg4)-X)
- pre-mod(mdg4)-Y (pre-mod(mdg4)-Y)
- px (plexus)
- px-RC
- RpS3A (Ribosomal protein S3A)
- Sox102F (Sox102F)
- Sox14 (Sox box protein 14)
- TH1 (TH1)
- ThrRS (Threonyl-tRNA synthetase)
- Tsp5D (Tetraspanin 5D)
- tst (twister)
- Ugalt (UDP-galactose transporter)
- wrd (well-rounded)

Transcription factor: fd96Cb (forkhead domain 96Cb)
